Organism: Danio rerio
Source: Alliance of Genome Resources disease annotations
Evidence codes: IEA electronic annotation

Associated genes (1):
- ltbp3 (latent transforming growth factor beta binding protein 3): implicated via orthology, IEA based on LTBP3 (Hsa), Ltbp3 (Mmu)

Disease: brachyolmia-amelogenesis imperfecta syndrome
A syndrome characterized by skeletal dysplasia (broad ilia, elongated femoral necks with coxa valga, scoliosis), mild platyspondyly, short trunked short stature, and amelogenesis imperfecta that has material basis in autosomal recessive inheritance of homozygous or compound heterozygous mutation in the latent transforming growth factor beta binding protein 3 gene (LTBP3) on chromosome 11q13.
Identifier: DOID:0090143
Synonyms: DASS; dental anomalies and short stature; platyspondyly with amelogenesis imperfecta; selective tooth agenesis 6; skeletal dysplasia with amelogenesis imperfecta and platyspondyly; STHAG6
Parent terms: is a brachyolmia; is a autosomal recessive disease; is a amelogenesis imperfecta; is a syndrome
